Disease: Tonic Seizures
Species: Homo sapiens
Database: DisGeNET, all sources
UMLS: C0270844
Class: Disease or Syndrome

Score 0.3 or more (102):
- POMC (proopiomelanocortin)
- ABAT (4-aminobutyrate aminotransferase)
- ACAT1 (acetyl-CoA acetyltransferase 1)
- ACHE (acetylcholinesterase (Yt blood group))
- ADCYAP1 (adenylate cyclase activating polypeptide 1)
- ADORA2A (adenosine A2a receptor)
- ADRA1B (adrenoceptor alpha 1B)
- AGT (angiotensinogen)
- ALAD (aminolevulinate dehydratase)
- ALPL (alkaline phosphatase, biomineralization associated)
- APEX1 (apurinic/apyrimidinic endodeoxyribonuclease 1)
- APOE (apolipoprotein E)
- ATP7A (ATPase copper transporting alpha)
- BCHE (butyrylcholinesterase)
- BDNF (brain derived neurotrophic factor)
- CAT (catalase)
- CCK (cholecystokinin)
- CHAT (choline O-acetyltransferase)
- CHRM1 (cholinergic receptor muscarinic 1)
- CHRNA3 (cholinergic receptor nicotinic alpha 3 subunit)
- CHRNA4 (cholinergic receptor nicotinic alpha 4 subunit)
- CHRNA5 (cholinergic receptor nicotinic alpha 5 subunit)
- CHRNA7 (cholinergic receptor nicotinic alpha 7 subunit)
- CHRNB4 (cholinergic receptor nicotinic beta 4 subunit)
- CLU (clusterin)
- ABCC2 (ATP binding cassette subfamily C member 2)
- CNR1 (cannabinoid receptor 1)
- CRH (corticotropin releasing hormone)
- CYP11A1 (cytochrome P450 family 11 subfamily A member 1)
- DRD1 (dopamine receptor D1)
- DRD2 (dopamine receptor D2)
- DRD3 (dopamine receptor D3)
- FAAH (fatty acid amide hydrolase)
- FGF2 (fibroblast growth factor 2)
- FOXG1 (forkhead box G1)
- FOS (Fos proto-oncogene, AP-1 transcription factor subunit)
- GABRA5 (gamma-aminobutyric acid type A receptor subunit alpha5)
- GAD2 (glutamate decarboxylase 2)
- GAMT (guanidinoacetate N-methyltransferase)
- GNB3 (G protein subunit beta 3)
- GRIK1 (glutamate ionotropic receptor kainate type subunit 1)
- HTR1A (5-hydroxytryptamine receptor 1A)
- HTR1B (5-hydroxytryptamine receptor 1B)
- IDH2 (isocitrate dehydrogenase (NADP(+)) 2)
- IFNB1 (interferon beta 1)
- IL1B (interleukin 1 beta)
- IL6 (interleukin 6)
- IMPA1 (inositol monophosphatase 1)
- INS (insulin)
- KCNA2 (potassium voltage-gated channel subfamily A member 2)
- KCNJ11 (potassium inwardly rectifying channel subfamily J member 11)
- KCNQ2 (potassium voltage-gated channel subfamily Q member 2)
- LEP (leptin)
- LETM1 (leucine zipper and EF-hand containing transmembrane protein 1)
- MECP2 (methyl-CpG binding protein 2)
- MT3 (metallothionein 3)
- NGF (nerve growth factor)
- NGFR (nerve growth factor receptor)
- NOS1 (nitric oxide synthase 1)
- NOS2 (nitric oxide synthase 2)
- NPY (neuropeptide Y)
- OPRK1 (opioid receptor kappa 1)
- OPRM1 (opioid receptor mu 1)
- OXT (oxytocin/neurophysin I prepropeptide)
- PAM (peptidylglycine alpha-amidating monooxygenase)
- PDYN (prodynorphin)
- POLG (DNA polymerase gamma, catalytic subunit)
- PRKCD (protein kinase C delta)
- PTGS2 (prostaglandin-endoperoxide synthase 2)
- PVALB (parvalbumin)
- REST (RE1 silencing transcription factor)
- SLC1A1 (solute carrier family 1 member 1)
- SLC2A1 (solute carrier family 2 member 1)
- SLC6A1 (solute carrier family 6 member 1)
- SLC6A2 (solute carrier family 6 member 2)
- SLC8A1 (solute carrier family 8 member A1)
- SLC8A3 (solute carrier family 8 member A3)
- SOD2 (superoxide dismutase 2)
- SST (somatostatin)
- SSTR2 (somatostatin receptor 2)
- CDKL5 (cyclin dependent kinase like 5)
- SYN2 (synapsin II)
- TBCD (tubulin folding cofactor D)
- TCF4 (transcription factor 4)
- TRH (thyrotropin releasing hormone)
- TSC1 (TSC complex subunit 1)
- TSC2 (TSC complex subunit 2)
- SLC30A1 (solute carrier family 30 member 1)
- MPDZ (multiple PDZ domain crumbs cell polarity complex component)
- NRP2 (neuropilin 2)
- SIGMAR1 (sigma receptor chaperone 1)
- PNKP (polynucleotide kinase 3'-phosphatase)
- GHRL (ghrelin and obestatin prepropeptide)
- RBFOX1 (RNA binding fox-1 homolog 1)
- CNNM2 (cyclin and CBS domain divalent metal cation transport mediator 2)
- PLPPR1 (phospholipid phosphatase related 1)
- SLC17A7 (solute carrier family 17 member 7)
- SLC12A5 (solute carrier family 12 member 5)
- MIB1 (MIB E3 ubiquitin protein ligase 1)
- PIGM (phosphatidylinositol glycan anchor biosynthesis class M)
- HCN1 (hyperpolarization activated cyclic nucleotide gated potassium channel 1)
- D2HGDH (D-2-hydroxyglutarate dehydrogenase)

Score 0.1 to 0.3 (1):
ABCB1

Score below 0.1, mostly text-mined (5):
SCN1A RPS19 SCN8A SCN9A PLCB1
